Organism: Xenopus laevis
Source: Alliance of Genome Resources disease annotations
Further genes annotated only to more specific terms: 1170
Evidence codes: IEA electronic annotation

Associated genes (2):
- drd4.L (dopamine receptor D4 L homeolog): implicated via orthology, IEA based on DRD4 (Hsa)
- drd4.S (dopamine receptor D4 S homeolog): implicated via orthology, IEA based on DRD4 (Hsa)

Disease: specific developmental disorder
A developmental disorder of mental health that categorizes specific learning disabilities and developmental disorders affecting coordination.
Identifier: DOID:0060038
Parent terms: is a developmental disorder of mental health
Child terms with annotated genes: fetal alcohol spectrum disorder (8); intellectual disability (1061); communication disorder (117); stereotypic movement disorder (2); tic disorder (11); learning disability (18); Attention Deficit and Disruptive Behavior Disorders (55)
